# sulfur compound biosynthetic process

Organism: Pseudomonas aeruginosa PAO1
Source: Gene Ontology annotations
Aspect: biological process
Evidence codes: IEA electronic annotation

The chemical reactions and pathways resulting in the formation of compounds that contain sulfur, such as the amino acids methionine and cysteine or the tripeptide glutathione.

Genes annotated directly (1):
- thiI (thiamine biosynthesis protein ThiI): involved in, IEA

Further genes annotated to more specific terms (68):
accA, accC, accD, aceF, ackA, acsA1, acsB, asd, bioA, bioB, bioD, bioF, coaC, coaD, coaE, cysB, cysC, cysD, cysE, cysH, cysK, cysM, cysN, dxs, gcdH,
gshA, gshB, hom, lipA, metE, metF, metH, metK, metXS, metY, metZ, PA0132, PA0221, PA0380, PA0399, PA0400, PA0503, PA0730, PA0846, PA1061, PA2104, PA2555, PA3417, PA3513, PA4150,
PA4279, PA4286, PA4548, PA4805, PA5313, PA5436, pchA, pchB, pchC, pta, rhlA, sahH, spuC, thiC, thiD, thiE, thiG, thiL

Identifier: GO:0044272
Synonyms: sulfur compound anabolism; sulfur compound biosynthesis; sulfur compound formation; sulfur compound synthesis
Parent terms: is a sulfur compound metabolic process; is a biosynthetic process
Child terms with annotated genes: sulfur amino acid biosynthetic process (19); S-adenosylmethionine biosynthetic process (1); glutathione biosynthetic process (2); biotin biosynthetic process (12); lipoate biosynthetic process (2); coenzyme A biosynthetic process (4); thiamine-containing compound biosynthetic process (9); pyochelin biosynthetic process (3); thiazole biosynthetic process (2); hydrogen sulfide biosynthetic process (4); acyl-CoA biosynthetic process (13)
